5-alpha-androstane-3-beta,17-beta-diol dehydrogenase (NADP+) activity
Gallus gallus, Gene Ontology annotations

Catalysis of the reaction: 5-alpha-androstane-3-beta,17-beta-diol + NADP+ = 17-beta-hydroxy-5-alpha-androstan-3-one + H+ + NADPH.

Identifier: GO:0047024
Synonyms: 5alpha-androstane-3beta,17beta-diol dehydrogenase activity
Parent terms: is a 3-beta-hydroxysteroid 3-dehydrogenase (NADP+) activity
Aspect: molecular function
Evidence codes: IBA biological aspect of ancestor; IEA electronic annotation

Genes annotated directly (1):
- HSD17B7 (hydroxysteroid 17-beta dehydrogenase 7): enables, IEA; IBA
